cell adhesion involved in sprouting angiogenesis
Danio rerio, Gene Ontology annotations

The attachment of a cell, either to another cell or to an underlying substrate such as the extracellular matrix, via cell adhesion molecules that contributes to the formation of a blood vessel network.

Identifier: GO:0120078
Synonyms: cell adhesion involved in blood vessel anastomosis
Parent terms: is a cell adhesion; part of angiogenic sprout fusion
Aspect: biological process
Evidence codes: IGI genetic interaction

Genes annotated directly (2):
- cdh5 (cadherin 5): acts upstream of or within, IGI with ZFIN:ZDB-GENO-170620-9 PMID:28264837
- esama (endothelial cell adhesion molecule a): acts upstream of or within, IGI with ZFIN:ZDB-GENO-170620-9 PMID:28264837
